Organism: Homo sapiens
Source: Enrichr library PhenGenI Association 2021
Set type: genes mapped to variants associated with a trait
Resource: https://www.ncbi.nlm.nih.gov/gap/phegeni

Genes (19):
CRYBB1, ESR1, FOXE1, GPR157, HAP1, HLCS, HMGB1P10, INHBA, KRT18P13, LINC00588, LINC02694, LINC02915, LOC101927284, MEG8, MIR34A, NOP9, SUGCT, TARID, TNC

Gene set: Language Disorders
